# HNF1B

Organism: Homo sapiens
Source: Harmonizome dataset JASPAR Predicted Transcription Factor Targets
Set type: transcription factor
Association: target gene-transcription factor associations predicted using known transcription factor binding site motifs
Measurement: association by computational motif search

HNF1 homeobox B. This gene encodes a member of the homeodomain-containing superfamily of transcription factors. The protein binds to DNA as either a homodimer, or a heterodimer with the related protein hepatocyte nuclear factor 1-alpha. The gene has been shown to function in nephron development, and regulates development of the embryonic pancreas. Mutations in this gene result in renal cysts and diabetes syndrome and noninsulin-dependent diabetes mellitus, and expression of this gene is altered in some types of cancer. Multiple transcript variants encoding different isoforms have been found for this gene.[provided by RefSeq, Sep 2009] (NCBI Entrez Gene Database, 6928)

Genes (116):
RASSF8, KITLG, TSLIG3A, GDA, OLFM3, ATP13A4, TARS2, PDE8A, VAMP7, LOC100129636, TM7SF3, RGS20, REDIC1, OSGIN2, TMEM213, MYO5A, MYH1, TDRD10, JCHAIN, PPP4R4, ASIC5, EML6, YJU2, C1R, CALD1,
SPARC, SPTLC1, BRIX1, GPX1, GSTT4, LOC102723903, COLEC10, ARL14EP, PTPDC1, GRM5, FBXO11, FAM184B, GALE, SI, HIVEP1, BANP, KCNAB1, SELENOT, REC114, KATNBL1, IL18R1, ALDH3A1, TMT1B, CCL28, RMDN2,
B9D1, SLC25A26, SPANXC, ZNF527, HMCN1, SETD3, CTSF, PAPOLB, SGSM1, INTS8, VEZT, ZNF20, CHODL, POMT1, DROSHA, ATP6V0A2, PCDHGA11, LYPD1, TUT7, LIX1, SPZ1, CXorf51A, TLE5, ZSCAN20, DHX32,
RNF128, SMAP2, SPATA9, SPANXB1, OR52N5, ZBED11, AKR1C2, GAP43, NECTIN4, MIR599, PRSS35, METTL17, GABRA1, SPANXA2, NDUFB6, RIPK2, PHACTR1, RGMA, ELK1, SATB2, ATP6V1B2, GUCA1A, KIAA1217, ANKRD49, NDUFB8,
CD160, SPANXD, CTXN3, CD69, ZNF490, PLPBP, TCP1, CPQ, SPP1, TANC2, TFAP2B, PIK3R1, PCDHGC3, ABCC11, PIK3C2A, SPANXA1

Link: http://www.ncbi.nlm.nih.gov/gene/6928
